Alcohol Dehydrogenase (NADP+) Activity (GO:0008106)
Homo sapiens, Enrichr library GO Molecular Function 2026

Set type: genes annotated to a Gene Ontology molecular function
Resource: http://www.geneontology.org/

Genes (34):
- KCNAB1 (potassium voltage-gated channel subfamily A regulatory beta subunit 1)
- RDH12 (retinol dehydrogenase 12)
- AKR7A2 (aldo-keto reductase family 7 member A2)
- RDH10 (retinol dehydrogenase 10)
- RDH14 (retinol dehydrogenase 14)
- AKR1C1 (aldo-keto reductase family 1 member C1)
- DHRS7 (dehydrogenase/reductase 7)
- AKR1D1 (aldo-keto reductase family 1 member D1)
- AKR7A3 (aldo-keto reductase family 7 member A3)
- AKR1C3 (aldo-keto reductase family 1 member C3)
- CBR1 (carbonyl reductase 1)
- ALDH3A1 (aldehyde dehydrogenase 3 family member A1)
- RDH11 (retinol dehydrogenase 11)
- RDH13 (retinol dehydrogenase 13)
- KCNAB2 (potassium voltage-gated channel subfamily A regulatory beta subunit 2)
- DHRSX (dehydrogenase/reductase X-linked)
- DHRS2 (dehydrogenase/reductase 2)
- SPR (sepiapterin reductase)
- MIOX (myo-inositol oxygenase)
- DHRS3 (dehydrogenase/reductase 3)
- AKR1C2 (aldo-keto reductase family 1 member C2)
- AKR1A1 (aldo-keto reductase family 1 member A1)
- DCXR (dicarbonyl and L-xylulose reductase)
- AKR1B15 (aldo-keto reductase family 1 member B15)
- AKR1C4 (aldo-keto reductase family 1 member C4)
- AKR1B10 (aldo-keto reductase family 1 member B10)
- CBR3 (carbonyl reductase 3)
- DHRS4 (dehydrogenase/reductase 4)
- KCNAB3 (potassium voltage-gated channel subfamily A regulatory beta subunit 3)
- AKR1E2 (aldo-keto reductase family 1 member E2)
- DHRS1 (dehydrogenase/reductase 1)
- DHRS4L2 (dehydrogenase/reductase 4 like 2)
- AKR1B1 (aldo-keto reductase family 1 member B)
- AKR7L (aldo-keto reductase family 7 like (gene/pseudogene))
